endonucleolytic cleavage in 5'-ETS of tricistronic rRNA transcript (SSU-rRNA, 5.8S rRNA, LSU-rRNA)
Mus musculus, Gene Ontology annotations

Endonucleolytic cleavage within the 5'-External Transcribed Spacer (ETS) of a tricistronic rRNA transcript that contains the Small Subunit (SSU) rRNA, the 5.8S rRNA, and the Large Subunit (LSU) rRNA in that order from 5' to 3' along the primary transcript. Endonucleolytic cleavage within the 5'-ETS of the pre-RNA is conserved as one of the early steps of rRNA processing in all eukaryotes, but the specific position of cleavage is variable.

Identifier: GO:0000480
Parent terms: is a endonucleolytic cleavage of tricistronic rRNA transcript (SSU-rRNA, 5.8S rRNA, LSU-rRNA); part of maturation of SSU-rRNA from tricistronic rRNA transcript (SSU-rRNA, 5.8S rRNA, LSU-rRNA)
Aspect: biological process
Evidence codes: IBA biological aspect of ancestor; IMP mutant phenotype

Genes annotated directly (3):
- Fcf1 (FCF1 rRNA processing protein): acts upstream of or within, IMP PMID:25190460
- Rcl1 (RNA terminal phosphate cyclase-like 1): acts upstream of or within, IMP PMID:25190460 | involved in, IBA
- Utp23 (UTP23 small subunit processome component): acts upstream of or within, IMP PMID:25190460 | involved in, IBA

Genes annotated directly: involved in, IBA (6):
- Abt1 (activator of basal transcription 1)
- Nop9 (NOP9 nucleolar protein)
- Pdcd11 (programmed cell death 11)
- Tbl3 (transducin (beta)-like 3)
- Utp18 (UTP18 small subunit processome component)
- Utp20 (UTP20 small subunit processome component)
